Organism: Rattus norvegicus
Source: Gene Ontology annotations
Aspect: biological process
Evidence codes: IEA electronic annotation; ISO sequence orthology

Genes annotated directly (3):
- Prdm16 (PR/SET domain 16): involved in, IEA
- Zic1 (Zic family zinc finger 1): involved in, ISO
- Zic3 (Zic family zinc finger 3): involved in, ISO

Genes annotated directly: acts upstream of or within, ISO (7):
Cfap70 Cylc1 Cylc2 Gimap6 Jmjd1c Lrrc46 Mecom

Further genes annotated to more specific terms (148):
- Apc (APC regulator of WNT signaling pathway)
- Arid1a (AT-rich interaction domain 1A)
- Ascl2 (achaete-scute family bHLH transcription factor 2)
- Aspm (assembly factor for spindle microtubules)
- Bcl9 (BCL9, transcription coactivator)
- Bcl9l (BCL9 like)
- Bmpr1a (bone morphogenetic protein receptor type 1A)
- Braf (B-Raf proto-oncogene, serine/threonine kinase)
- Bsx (brain specific homeobox)
- Cdc73 (cell division cycle 73)
- Cdh2 (cadherin 2)
- Cdkn2a (cyclin-dependent kinase inhibitor 2A)
- Cdx2 (caudal type homeo box 2)
- Crebbp (CREB binding lysine acetyltransferase)
- Ctr9 (CTR9 component of Paf1/RNA polymerase II complex)
- Cul4a (cullin 4A)
- Ddx6 (DEAD-box helicase 6)
- Dicer1 (dicer 1 ribonuclease III)
- Dis3l2 (DIS3-like 3'-5' exoribonuclease 2)
- Dll1 (delta like canonical Notch ligand 1)
- Dppa2 (developmental pluripotency-associated 2)
- Eif4e (eukaryotic translation initiation factor 4E)
- Eif4enif1 (eukaryotic translation initiation factor 4E nuclear import factor 1)
- Elf5 (E74 like ETS transcription factor 5)
- Eomes (eomesodermin)
- Esrrb (estrogen-related receptor beta)
- Ezh2 (enhancer of zeste 2 polycomb repressive complex 2 subunit)
- Fancc (FA complementation group C)
- Fancd2 (FA complementation group D2)
- Fgf10 (fibroblast growth factor 10)
- Fgf4 (fibroblast growth factor 4)
- Fgfr1 (Fibroblast growth factor receptor 1)
- Fgfr3 (fibroblast growth factor receptor 3)
- Foxo1 (forkhead box O1)
- Foxo3 (forkhead box O3)
- Fzd7 (frizzled class receptor 7)
- Gata2 (GATA binding protein 2)
- Gnl3 (G protein nucleolar 3)
- Hes1 (hes family bHLH transcription factor 1)
- Hes5 (hes family bHLH transcription factor 5)
- Hesx1 (HESX homeobox 1)
- Hmga2 (high mobility group AT-hook 2)
- Hook3 (hook microtubule-tethering protein 3)
- Igf1 (insulin-like growth factor 1)
- Igf2bp1 (insulin-like growth factor 2 mRNA binding protein 1)
- Jag1 (jagged canonical Notch ligand 1)
- Kat6a (lysine acetyltransferase 6A)
- Kdm4c (lysine demethylase 4C)
- Kit (KIT proto-oncogene receptor tyrosine kinase)
- Klf10 (KLF transcription factor 10)
- Klf4 (KLF transcription factor 4)
- Ldb1 (LIM domain binding 1)
- Ldb2 (LIM domain binding 2)
- Leo1 (LEO1 component of Paf1/RNA polymerase II complex)
- Lif (LIF, interleukin 6 family cytokine)
- Lig4 (DNA ligase 4)
- Lin28a (lin-28 RNA binding posttranscriptional regulator A)
- Lrp5 (LDL receptor related protein 5)
- Lsm1 (LSM1 homolog, mRNA degradation associated)
- Mapk8 (mitogen-activated protein kinase 8)
- Mcph1 (microcephalin 1)
- Med10 (mediator complex subunit 10)
- Med12 (mediator complex subunit 12)
- Med14 (mediator complex subunit 14)
- Med15 (mediator complex subunit 15)
- Med17 (mediator complex subunit 17)
- Med21 (mediator complex subunit 21)
- Med24 (mediator complex subunit 24)
- Med27 (mediator complex subunit 27)
- Med28 (mediator complex subunit 28)
- Med30 (mediator complex subunit 30)
- Med6 (mediator complex subunit 6)
- Med7 (mediator complex subunit 7)
- Mettl14 (methyltransferase 14, N6-adenosine-methyltransferase non-catalytic subunit)
- Mettl3 (methyltransferase 3, N6-adenosine-methyltransferase complex catalytic subunit)
- Mmp24 (matrix metallopeptidase 24)
- Mtf2 (metal response element binding transcription factor 2)
- Nanog (Nanog homeobox)
- Nanos2 (nanos C2HC-type zinc finger 2)
- Nfib (nuclear factor I/B)
- Nfix (nuclear factor I X)
- Nipbl (NIPBL, cohesin loading factor)
- Nkap (NFKB activating protein)
- Nodal (nodal growth differentiation factor)
- Nog (noggin)
- Notch1 (notch receptor 1)
- Nr2e1 (nuclear receptor subfamily 2, group E, member 1)
- Nr5a2 (nuclear receptor subfamily 5, group A, member 2)
- Padi4 (peptidyl arginine deiminase 4)
- Paf1 (PAF1 component of Paf1/RNA polymerase II complex)
- Pcm1 (pericentriolar material 1)
- Pelo (pelota mRNA surveillance and ribosome rescue factor)
- Phf19 (PHD finger protein 19)
- Piwil2 (piwi-like RNA-mediated gene silencing 2)
- Pofut3 (protein O-fucosyltransferase 3)
- Potec (POTE ankyrin domain family, member C)
- Pou5f1 (POU class 5 homeobox 1)
- Prdm14 (PR/SET domain 14)
- Prox1 (prospero homeobox 1)
- Prrx1 (paired related homeobox 1)
- Raf1 (Raf-1 proto-oncogene, serine/threonine kinase)
- Rbpj (recombination signal binding protein for immunoglobulin kappa J region)
- Rest (RE1-silencing transcription factor)
- Rif1 (replication timing regulatory factor 1)
- Rtf1 (Rtf1, Paf1/RNA polymerase II complex component, homolog (S. cerevisiae))
- Sall1 (spalt-like transcription factor 1)
- Sall4 (spalt-like transcription factor 4)
- Sct (secretin)
- Selenon (selenoprotein N)
- Setd1a (SET domain containing 1A, histone lysine methyltransferase)
- Setd6 (SET domain containing 6, protein lysine methyltransferase)
- Sfrp1 (secreted frizzled-related protein 1)
- Six2 (SIX homeobox 2)
- Ski (Ski proto-oncogene)
- Smarca4 (SWI/SNF related BAF chromatin remodeling complex subunit ATPase 4)
- Smc1a (structural maintenance of chromosomes 1A)
- Smc3 (structural maintenance of chromosomes 3)
- Smc5 (structural maintenance of chromosomes 5)
- Sox2 (SRY-box transcription factor 2)
- Sox4 (SRY-box transcription factor 4)
- Sox9 (SRY-box transcription factor 9)
- Spi1 (Spi-1 proto-oncogene)
- Srrt (serrate, RNA effector molecule)
- Ss18 (SS18 subunit of BAF chromatin remodeling complex)
- Stag2 (STAG2 cohesin complex component)
- Stat3 (signal transducer and activator of transcription 3)
- Tbx1 (T-box transcription factor 1)
- Tbx3 (T-box transcription factor 3)
- Tcf15 (transcription factor 15)
- Tcf7l1 (transcription factor 7 like 1)
- Tcf7l2 (transcription factor 7 like 2)
- Tcl1a (Tcl1 family Akt coactivator A)
- Tet1 (tet methylcytosine dioxygenase 1)
- Tfap2c (transcription factor AP-2 gamma)
- Tpt1 (tumor protein, translationally-controlled 1)
- Tpt1l2 (tumor protein, translationally-controlled 1 like 2)
- Tpt1l3 (tumor protein, translationally-controlled 1 like 3)
- Trim8 (tripartite motif-containing 8)
- Tut4 (terminal uridylyl transferase 4)
- Vangl2 (VANGL planar cell polarity protein 2)
- Vps72 (vacuolar protein sorting 72 homolog)
- Wdr47 (WD repeat domain 47)
- Wnt7a (Wnt family member 7A)
- Wnt9b (Wnt family member 9B)
- Yap1 (Yes1 associated transcriptional regulator)
- Yme1l1 (YME1-like 1 ATPase)
- Zfp36l2 (zinc finger protein 36, C3H type-like 2)
- Zhx2 (zinc fingers and homeoboxes 2)

GO term: maintenance of cell number
Any process by which the numbers of cells of a particular type or in a tissue are maintained.
Identifier: GO:0098727
Parent terms: is a developmental process
Child terms with annotated genes: skeletal muscle satellite cell maintenance involved in skeletal muscle regeneration (5); stem cell population maintenance (148)
